basic amino acid transmembrane transporter activity
Schizosaccharomyces pombe, Gene Ontology annotations

Enables the transfer of basic amino acids from one side of a membrane to the other. Basic amino acids have side chains with a positive charge at pH 7.3.

Identifier: GO:0015174
Synonyms: basic amino acid permease activity
Parent terms: is a amino acid transmembrane transporter activity
Child terms with annotated genes: L-histidine transmembrane transporter activity (2); L-lysine transmembrane transporter activity (5); L-arginine transmembrane transporter activity (3)
Aspect: molecular function
Evidence codes: IBA biological aspect of ancestor; IDA direct assay; IEA electronic annotation; IMP mutant phenotype

Genes annotated directly (2):
- stm1 (G-protein-coupled receptor Stm1): enables, IDA PMID:33189720; IBA; IEA
- vsb1 (sulfate transporter): enables, IMP PMID:35289847

Genes annotated directly: enables, IBA (5):
fnx1, vba2, fnx2, SPOM_SPAC2E12.03C, SPOM_SPAC4C5.03

Further genes annotated to more specific terms (3):
- avt3 (vacuolar amino acid transmembrane transporter Avt3)
- avt5 (vacuolar amino acid transmembrane transporter Avt5)
- cat1 (plasma membrane arginine/lysine amino acid transmembrane transporter Cat1)
